Organism: Mus musculus
Source: MSigDB 2026.2.Mm, GO biological process

Members (7):
- Cdkn1a (cyclin dependent kinase inhibitor 1A)
- Cdkn2a (cyclin dependent kinase inhibitor 2A)
- Hmga1 (high mobility group AT-hook 1)
- Hmga2 (high mobility group AT-hook 2)
- Hras (Hras proto-oncogene, GTPase)
- Pml (promyelocytic leukemia)
- Spi1 (Spi-1 proto-oncogene)

Gene set: GOBP_ONCOGENE_INDUCED_CELL_SENESCENCE
oncogene-induced cell senescence
Exact source: GO:0090402
